BMAL2 (Homo sapiens): relations recorded in curated interaction databases

BMAL2 interacts with BMAL1 (IntAct/BioGRID) [PMID 28514442, 33961781]; CIPC (IntAct/BioGRID) [PMID 28514442, 33961781]; CLOCK (IntAct/BioGRID/HPRD) [PMID 10864977, 11018023, 14701734, 28514442, 32296183, 33961781]; CLPP (IntAct/BioGRID) [PMID 28514442]; CRY1 (BioGRID) [PMID 33961781]; CTTNBP2 (IntAct/BioGRID) [PMID 32296183]; DHTKD1 (IntAct/BioGRID) [PMID 28514442, 33961781]; EPAS1 (IntAct/BioGRID/HPRD) [PMID 11018023, 32296183]; FAM200C (IntAct/BioGRID) [PMID 28514442, 33961781]; FREM2 (IntAct/BioGRID) [PMID 28514442]; HAUS1 (IntAct/BioGRID) [PMID 28514442, 33961781]; HAUS4 (IntAct/BioGRID) [PMID 28514442, 33961781]; IKBKG (IntAct/BioGRID) [PMID 28514442]; MCM2 (BioGRID) [PMID 25963833]; MDM2 (IntAct/BioGRID) [PMID 28514442]; MEOX2 (BioGRID) [PMID 32296183]; METTL3 (IntAct/BioGRID) [PMID 28514442]; MSRA (IntAct/BioGRID) [PMID 28514442, 33961781]; NOP9 (IntAct/BioGRID) [PMID 26496610]; NPAS2 (IntAct/BioGRID) [PMID 24722188, 28514442, 32296183, 33961781]; NSMCE4A (IntAct/BioGRID) [PMID 28514442]; OLFM1 (IntAct/BioGRID) [PMID 28514442, 33961781]; PER1 (IntAct/BioGRID) [PMID 28514442]; RORC (IntAct/BioGRID) [PMID 23555304]; SSRP1 (IntAct/BioGRID) [PMID 28514442].
BMAL2 interacts with UBE3A (BioGRID) [PMID 25660546].
BMAL2 is in a complex with CLOCK (IntAct) [PMID 14681455, 23887727].